# Abnormal Embryo Development (MP:0001672)

Organism: Mus musculus
Source: Enrichr library KOMP2 Mouse Phenotypes 2022
Set type: genes associated with a phenotype
Resource: https://www.mousephenotype.org/

Genes (19):
Alg10 Alg6 Ankmy2 Ankrd11 Axin2 Bmp4 Csk Glmn Ift172 Ipo9 Mthfd2 Nr6a1 Phgdh Pigq Rad9a Slc25a1 Slc30a9 Smo Tmem70
